Organism: Caenorhabditis elegans
Source: Alliance of Genome Resources disease annotations
Evidence codes: IEA electronic annotation

Associated genes (6):
- cpi-2 (Cystatin cpi-2): implicated via orthology, IEA based on Cst6 (Mmu)
- try-1 (Peptidase S1 domain-containing protein): implicated via orthology, IEA based on Prss8 (Mmu)
- abt-2 (ABC transporter domain-containing protein): implicated via orthology, IEA based on ABCA12 (Hsa), Abca12 (Mmu)
- cpi-1 (Cystatin cpi-1): implicated via orthology, IEA based on Cst6 (Mmu)
- K08B4.7 (Cystatin): implicated via orthology, IEA based on Cst6 (Mmu)
- piga-1 (PIGA GPI anchor biosynthesis domain-containing protein): implicated via orthology, IEA based on Piga (Mmu)

Disease: autosomal recessive congenital ichthyosis 4B
An autosomal recessive congenital ichthyosis characterized by severe neonatal ichthyosis with bilateral ectropion and eclabium, flattened and rudimentary nose and ears, constricting bands around the extremities and frequently lethality during infancy that has material basis in homozygous or compound heterozygous mutation in the ABCA12 gene on chromosome 2q35.
Identifier: DOID:0060713
Synonyms: ARCI4B; congenital ichthyosis, autosomal recessive 4B (harlequin); harlequin baby syndrome; harlequin fetus; harlequin ichthyoses; harlequin ichthyosis
Parent terms: is a autosomal recessive congenital ichthyosis
